# PMC3153113__F7

Organism: Homo sapiens
Source: Harmonizome dataset PFOCR Pathway Figure Associations 2024
Set type: pathway
Association: protein-pathway associations extracted from figures in published literature
Measurement: association by literature curation

Hypoxia Induced Energy Stress Regulates mRNA Translation and Cell Growth (Pathway Figure Optical Character Recognition, )

Genes (8):
EEF2, EIF2A, TSC2, RPS6, TSC1, ELF2, MTOR, RHEB

Study: PMC3153113
Link: https://pfocr.wikipathways.org/figures/PMC3153113__F7.html
